# cyp3a4

Organism: Homo sapiens
Source: Harmonizome dataset GeneRIF Biological Term Annotations
Set type: biological term
Association: gene-biological term associations from literature-supported statements describing functions of genes
Measurement: association by literature curation

cytochrome P450, family 3, subfamily A, polypeptide 4. This gene encodes a member of the cytochrome P450 superfamily of enzymes. The cytochrome P450 proteins are monooxygenases that catalyze many reactions involved in drug metabolism and synthesis of cholesterol, steroids and other lipids. This protein localizes to the endoplasmic reticulum and its expression is induced by glucocorticoids and some pharmacological agents. This enzyme is involved in the metabolism of approximately half the drugs in use today, including acetaminophen, codeine, cyclosporin A, diazepam and erythromycin. The enzyme also metabolizes some steroids and carcinogens. This gene is part of a cluster of cytochrome P450 genes on chromosome 7q21.1. Previously another CYP3A gene, CYP3A3, was thought to exist; however, it is now thought that this sequence represents a transcript variant of CYP3A4. Alternatively spliced transcript variants encoding different isoforms have been identified. [provided by RefSeq, Feb 2011] (NCBI Entrez Gene Database, 1576)

Genes (70):
- FMO3 (flavin containing dimethylaniline monoxygenase 3)
- STUB1 (STIP1 homology and U-box containing protein 1)
- STAT3 (signal transducer and activator of transcription 3)
- UGT1A6 (UDP glucuronosyltransferase family 1 member A6)
- CYP3A5 (cytochrome P450 family 3 subfamily A member 5)
- GSTM1 (glutathione S-transferase mu 1)
- AMFR (autocrine motility factor receptor)
- TBC1D9 (TBC1 domain family member 9)
- SLCO1B1 (solute carrier organic anion transporter family member 1B1)
- HIF1A (hypoxia inducible factor 1 subunit alpha)
- CYP2D6 (cytochrome P450 family 2 subfamily D member 6 (gene/pseudogene))
- ZNF185 (zinc finger protein 185 with LIM domain)
- NQO1 (NAD(P)H quinone dehydrogenase 1)
- GC (GC vitamin D binding protein)
- FOXI1 (forkhead box I1)
- MIR148A (microRNA 148a)
- HDAC1 (histone deacetylase 1)
- PPM1B (protein phosphatase, Mg2+/Mn2+ dependent 1B)
- CYP21A2 (cytochrome P450 family 21 subfamily A member 2)
- CYP1B1 (cytochrome P450 family 1 subfamily B member 1)
- YY1 (YY1 transcription factor)
- NR1H4 (nuclear receptor subfamily 1 group H member 4)
- IL6 (interleukin 6)
- CYP3A7 (cytochrome P450 family 3 subfamily A member 7)
- SMARCA4 (SWI/SNF related BAF chromatin remodeling complex subunit ATPase 4)
- NR1H3 (nuclear receptor subfamily 1 group H member 3)
- ONECUT1 (one cut homeobox 1)
- FMO1 (flavin containing dimethylaniline monoxygenase 1)
- COMT (catechol-O-methyltransferase)
- UGT1A7 (UDP glucuronosyltransferase family 1 member A7)
- PPARA (peroxisome proliferator activated receptor alpha)
- CYP2B6 (cytochrome P450 family 2 subfamily B member 6)
- CYP2R1 (cytochrome P450 family 2 subfamily R member 1)
- CYP2C9 (cytochrome P450 family 2 subfamily C member 9)
- CYP2C19 (cytochrome P450 family 2 subfamily C member 19)
- CYP2E1 (cytochrome P450 family 2 subfamily E member 1)
- IL10 (interleukin 10)
- MIR34A (microRNA 34a)
- NR3C1 (nuclear receptor subfamily 3 group C member 1)
- CYP4F2 (cytochrome P450 family 4 subfamily F member 2)
- HNF4A (hepatocyte nuclear factor 4 alpha)
- PPARGC1A (PPARG coactivator 1 alpha)
- THY1 (Thy-1 cell surface antigen)
- CYP2A6 (cytochrome P450 family 2 subfamily A member 6)
- NR1I3 (nuclear receptor subfamily 1 group I member 3)
- DELEC1 (deleted in esophageal cancer 1)
- UGT1A1 (UDP glucuronosyltransferase family 1 member A1)
- VDR (vitamin D receptor)
- GSTA1 (glutathione S-transferase alpha 1)
- CBR1 (carbonyl reductase 1)
- ABCB1 (ATP binding cassette subfamily B member 1)
- CYP1A2 (cytochrome P450 family 1 subfamily A member 2)
- CYP2C8 (cytochrome P450 family 2 subfamily C member 8)
- CEBPB (CCAAT enhancer binding protein beta)
- ABCG2 (ATP binding cassette subfamily G member 2 (JR blood group))
- CDK2 (cyclin dependent kinase 2)
- GSTT1 (glutathione S-transferase theta 1)
- CEBPA (CCAAT enhancer binding protein alpha)
- POR (cytochrome p450 oxidoreductase)
- ERCC2 (ERCC excision repair 2, TFIIH core complex helicase subunit)
- XRCC3 (X-ray repair cross complementing 3)
- NCOA6 (nuclear receptor coactivator 6)
- CYP1A1 (cytochrome P450 family 1 subfamily A member 1)
- TP53 (tumor protein p53)
- NR1I2 (nuclear receptor subfamily 1 group I member 2)
- AHR (aryl hydrocarbon receptor)
- CYP3A4 (cytochrome P450 family 3 subfamily A member 4)
- CYP2J2 (cytochrome P450 family 2 subfamily J member 2)
- NCOA1 (nuclear receptor coactivator 1)
- RAD51 (RAD51 recombinase)
